# 4-hydroxyphenylpyruvate dioxygenase activity

Organism: Dictyostelium discoideum
Source: Gene Ontology annotations
Aspect: molecular function
Evidence codes: IBA biological aspect of ancestor; IEA electronic annotation; ISS sequence or structural similarity

Catalysis of the reaction: 4-hydroxyphenylpyruvate + O2 = homogentisate + CO2.

Genes annotated directly (3):
- hpd (4-hydroxyphenylpyruvate dioxygenase): enables, IEA; ISS; IBA
- hpdl-1 (4-hydroxyphenylpyruvate dioxygenase-like protein): enables, IEA; IBA
- hpdl-2 (4-hydroxyphenylpyruvate dioxygenase-like protein): enables, IEA; IBA

Identifier: GO:0003868
Parent terms: is a oxidoreductase activity, acting on single donors with incorporation of molecular oxygen, incorporation of two atoms of oxygen
